# autosomal recessive intellectual developmental disorder 40

Organism: Mus musculus
Source: Alliance of Genome Resources disease annotations
Evidence codes: IEA electronic annotation

An autosomal recessive intellectual developmental disorder that has material basis in homozygous mutation in the TAF2 gene on chromosome 8q24.

Associated genes (1):
- Taf2 (TATA-box binding protein associated factor 2): implicated via orthology, IEA based on TAF2 (Hsa)

Identifier: DOID:0081205
Synonyms: Mental Retardation, Autosomal Recessive 40; MICROCEPHALY-THIN CORPUS CALLOSUM-INTELLECTUAL DISABILITY SYNDROME; MRT40; NEDFCF; neurodevelopmental disorder with feeding difficulties, thin corpus callosum, and foot deformity; TAF2-RELATED CONDITION
Parent terms: is a autosomal recessive intellectual developmental disorder
